Curated Gene Ontology annotations of one organism
Evidence codes: ISS sequence or structural similarity

mitochondrial inner membrane (cellular component, GO:0005743)
- MT-CYB (Cytochrome b): located in, ISS

Organism: Potamochoerus porcus
